Organism: Homo sapiens
Source: Harmonizome dataset ENCODE Transcription Factor Targets (part 2 of 4)
Set type: transcription factor
Association: target gene-transcription factor associations by binding of transcription factor near transcription start site of gene
Measurement: transcription factor DNA-binding by ChIP-seq

Genes, continued:
ERV3-1, ERVK13-1, ESAM, ESCO1, ESCO2, ESD, ESF1, ESPL1, ESPN, ESPNL, ESR1, ESR2, ESRP2, ESRRA, ESS2, ESYT1, ESYT2, ETAA1, ETF1, ETFA, ETFB, ETFDH, ETFRF1, ETHE1, ETNK1,
ETV1, ETV2, ETV3, ETV5, ETV6, ETV7, EVC, EVI2B, EVL, EWSR1, EXD1, EXD2, EXD3, EXO1, EXO5, EXOC1, EXOC2, EXOC3, EXOC3-AS1, EXOC3L1, EXOC3L4, EXOC5, EXOC7, EXOC8, EXOG,
EXOSC1, EXOSC10, EXOSC2, EXOSC3, EXOSC4, EXOSC5, EXOSC6, EXOSC7, EXOSC8, EXOSC9, EXPH5, EXT2, EXTL2, EYA3, EZH1, EZH2, EZR, F11R, F2RL3, FAABTP, FAAP100, FABP5, FABP5P3, FADD, FADS1,
FADS2, FAF1, FAF2, FAH, FAHD1, FAIM, FAM110A, FAM111A, FAM111B, FAM114A1, FAM114A2, FAM117A, FAM120A, FAM120AOS, FAM120B, FAM124B, FAM131A, FAM133B, FAM135A, FAM138A, FAM138B, FAM138C, FAM138D, FAM138E, FAM138F,
FAM13B, FAM149B1, FAM151A, FAM156A, FAM161A, FAM161B, FAM162A, FAM162B, FAM167A, FAM167B, FAM168A, FAM168B, FAM174A, FAM174C, FAM177A1, FAM184A, FAM216A, FAM218A, FAM219B, FAM220A, FAM221A, FAM221B, FAM222A, FAM222B, FAM225A,
FAM225B, FAM227B, FAM229B, FAM234A, FAM241A, FAM32A, FAM3A, FAM3C, FAM43A, FAM47E, FAM53A, FAM53C, FAM66B, FAM76A, FAM76B, FAM78A, FAM81A, FAM89B, FAM8A1, FAM91A1, FAN1, FANCA, FANCC, FANCD2, FANCF,
FANCG, FANCI, FANCL, FANCM, FAR1, FARP2, FARS2, FARSA, FARSB, FAS, FAS-AS1, FASN, FASTK, FASTKD1, FASTKD2, FASTKD3, FASTKD4, FASTKD5, FAU, FBF1, FBH1, FBL, FBN1, FBRSL1, FBXL12,
FBXL13, FBXL14, FBXL15, FBXL17, FBXL18, FBXL19, FBXL19-AS1, FBXL20, FBXL3, FBXL4, FBXL5, FBXL6, FBXL8, FBXL9P, FBXO10, FBXO11, FBXO15, FBXO16, FBXO22, FBXO24, FBXO28, FBXO30, FBXO31, FBXO33, FBXO34,
FBXO36, FBXO38, FBXO39, FBXO4, FBXO42, FBXO45, FBXO46, FBXO48, FBXO5, FBXO6, FBXO8, FBXO9, FBXW11, FBXW2, FBXW4, FBXW5, FBXW7, FBXW8, FBXW9, FCER2, FCF1, FCGR2A, FCHO1, FCHSD2, FCMR,
FCRLA, FDFT1, FDPS, FDX2, FDXACB1, FDXR, FECH, FEM1A, FEM1B, FEM1C, FEN1, FER, FERMT3, FERRY3, FES, FFAR1, FFAR2, FGD2, FGD6, FGF11, FGF14-IT1, FGF2, FGF22, FGF8, FGF9,
FGFBP3, FGFR1OP2, FGFR4, FGFRL1, FGGY, FGR, FH, FHIP1A, FHIP1B, FHL2, FHL3, FHOD1, FIBCD1, FIBP, FICD, FIG4, FIGNL1, FIP1L1, FIRRM, FIS1, FITM2, FIZ1, FKBP10, FKBP11, FKBP14,
FKBP15, FKBP1A, FKBP1A-SDCBP2, FKBP2, FKBP3, FKBP4, FKBP5, FKBP7, FKBP8, FKBPL, FKRP, FKTN, FLAD1, FLCN, FLI1, FLII, FLJ13224, FLJ21408, FLJ30679, FLJ33534, FLJ36000, FLJ37035, FLJ42351, FLNB, FLNC,
FLOT2, FLT3LG, FLVCR1, FLVCR1-DT, FLVCR2, FLYWCH1, FLYWCH2, FMC1, FMNL1, FMNL3, FN3KRP, FNBP1, FNBP1L, FNBP4, FNDC11, FNDC3A, FNDC3B, FNDC8, FNIP1, FNTA, FNTB, FOS, FOSB, FOSL1, FOXA3,
FOXD2, FOXH1, FOXI1, FOXJ2, FOXJ3, FOXK1, FOXK2, FOXM1, FOXN2, FOXN3, FOXO1, FOXO3, FOXP4, FOXRED1, FOXRED2, FOXS1, FPGS, FPGT, FPGT-TNNI3K, FPR3, FRA10AC1, FRAT1, FRAT2, FREY1, FRG1,
FRG1BP, FRK, FRMD8, FRS2, FRS3, FRYL, FSAF1, FSCN1, FSCN3, FSD1L, FSD2, FSIP1, FSTL3, FTCDNL1, FTH1, FTL, FTO, FTSJ3, FUBP1, FUBP3, FUCA1, FUCA2, FURIN, FUS, FUT2BP,
FUT4, FUT8, FUZ, FXN, FXR1, FXR2, FYCO1, FYN, FYRD1, FYTTD1, FZD1, FZD2, FZD3, FZD7, FZR1, G2E3, G3BP1, G3BP2, G6PC3, G6PD, GAA, GAB1, GAB2, GAB3, GABARAP,
GABARAPL1, GABARAPL2, GABPA, GABPB1, GABPB1-IT1, GABPB2, GAD1, GADD45A, GADD45B, GADD45G, GADD45GIP1, GAK, GALC, GALE, GALK1, GALK2, GALM, GALNS, GALNT10, GALNT2, GALNT4, GALNT5, GALNT6, GALNT7, GALT,
GAN, GANAB, GANC, GAPDH, GAPDHS, GAPVD1, GAR1, GARIN5A, GARRE1, GARS1, GART, GAS5, GATA1, GATA3, GATAD1, GATAD2A, GATAD2B, GATB, GATC, GATD1, GATD3, GATM, GBA1, GBA1LP, GBA2,
GBE1, GBF1, GBP4, GCA, GCAT, GCC2, GCDH, GCFC2, GCH1, GCHFR, GCLC, GCLM, GCN1, GCNT1, GCSAM, GCSAML, GCSH, GDAP1, GDAP2, GDE1, GDF11, GDF15, GDF2, GDF7, GDF9,
GDI2, GDPGP1, GEM, GEMIN2, GEMIN4, GEMIN5, GEMIN6, GEMIN7, GEMIN8, GEMIN8P4, GET3, GET4, GFER, GFI1, GFM1, GFM2, GFOD1, GFOD2, GFOD3P, GFPT1, GFUS, GGA1, GGA2, GGA3, GGACT,
GGCT, GGCX, GGN, GGNBP2, GGPS1, GHDC, GHITM, GHRL, GID4, GID8, GIMAP5, GIMAP6, GIMAP8, GIN1, GINM1, GINS1, GINS3, GINS4, GIPR, GIT1, GIT2, GK, GLB1, GLB1L, GLB1L3,
GLCCI1, GLCE, GLE1, GLG1, GLI1, GLI4, GLIPR1L1, GLIPR1L2, GLMN, GLO1, GLOD4, GLRA1, GLRX2, GLRX3, GLRX5, GLS, GLS2, GLT8D1, GLTP, GLTPD2, GLUD1, GLUL, GLYCTK, GLYR1, GM2A,
GMCL1, GMDS, GMEB1, GMEB2, GMFB, GMFG, GMIP, GMNN, GMPPA, GMPPB, GMPR, GMPR2, GMPS, GNA13, GNAI2, GNAI3, GNAL, GNAQ, GNAT1, GNAZ, GNB1, GNB1L, GNB2, GNG10, GNG13,
GNG2, GNG3, GNG5, GNGT2, GNL2, GNL3, GNL3L, GNPAT, GNPDA2, GNPTG, GNRHR2, GNS, GOLGA1, GOLGA2, GOLGA3, GOLGA4, GOLGA5, GOLGA7, GOLGA8A, GOLGA8B, GOLGB1, GOLIM4, GOLM2, GOLPH3, GOLT1B,
GON4L, GON7, GOPC, GORAB, GORASP1, GORASP2, GOSR1, GOSR2, GOT1, GOT2, GP1BA, GP1BB, GP6, GPAA1, GPALPP1, GPAM, GPAT4, GPATCH1, GPATCH11, GPATCH2L, GPATCH3, GPATCH4, GPATCH8, GPBP1, GPBP1L1,
GPC5, GPC6, GPCPD1, GPD2, GPER1, GPHN, GPHRA, GPHRB, GPKOW, GPN1, GPN2, GPN3, GPR107, GPR108, GPR132, GPR137, GPR137B, GPR137C, GPR15, GPR150, GPR153, GPR155, GPR157, GPR15LG, GPR160,
GPR176, GPR18, GPR180, GPR183, GPR19, GPR55, GPR63, GPR65, GPR83, GPR84, GPR85, GPS2, GPT2, GPX1, GPX4, GRAMD1A, GRAMD1C, GRAMD2A, GRAP2, GRB2, GRHPR, GRIN2A, GRIN2D, GRINA, GRIPAP1,
GRK2, GRK3, GRK4, GRK5, GRK6, GRN, GRPEL1, GRPEL2, GRSF1, GRWD1, GSAP, GSDMB, GSDMD, GSDME, GSE1, GSK3A, GSK3B, GSPT1, GSR, GSS, GSTA4, GSTCD, GSTK1, GSTM4, GSTO1,
GSTO2, GSTP1, GSTT1, GSTZ1, GTF2A1, GTF2A2, GTF2B, GTF2E1, GTF2E2, GTF2F1, GTF2F2, GTF2H1, GTF2H2, GTF2H2B, GTF2H2C, GTF2H2C_2, GTF2H3, GTF2H5, GTF2I, GTF2IRD2, GTF2IRD2B, GTF3A, GTF3C2, GTF3C3, GTF3C4,
GTF3C5, GTF3C6, GTPBP10, GTPBP2, GTPBP3, GTPBP4, GTPBP8, GTSE1, GTSE1-DT, GTSF1, GUCD1, GUF1, GUK1, GULP1, GUSB, GUSBP1, GUSBP11, GUSBP15, GUSBP2, GUSBP3, GUSBP4, GUSBP5, GXYLT1, GXYLT2, GYPA,
GYPB, GYPC, GYPE, GYS1, H1-0, H1-10, H1-10-AS1, H1-2, H1-3, H1-4, H1-5, H2AC11, H2AC12, H2AC13, H2AC14, H2AC15, H2AC16, H2AC17, H2AC18, H2AC19, H2AC20, H2AC21, H2AC25, H2AC4, H2AC6,
H2AC7, H2AC8, H2AJ, H2AX, H2AZ1, H2AZ2, H2BC10, H2BC11, H2BC12, H2BC13, H2BC14, H2BC15, H2BC17, H2BC18, H2BC20P, H2BC21, H2BC26, H2BC3, H2BC4, H2BC5, H2BC6, H2BC7, H2BC8, H2BC9, H3-3A,
H3-3B, H3C1, H3C10, H3C11, H3C12, H3C13, H3C14, H3C15, H3C2, H3C3, H3C4, H3C6, H3C7, H3C8, H3P6, H4C1, H4C11, H4C12, H4C13, H4C14, H4C15, H4C16, H4C2, H4C3, H4C4,
H4C5, H4C6, H4C8, H4C9, H6PD, HAAO, HACD2, HACD3, HACD4, HACE1, HACL1, HACL2, HADH, HADHA, HADHB, HAGH, HAGHL, HAMP, HAPSTR1, HARBI1, HARS1, HARS2, HASPIN, HAT1, HAUS2,
HAUS3, HAUS4, HAUS5, HAUS6, HAUS8, HAX1, HBP1, HBQ1, HBS1L, HCCS, HCFC1, HCFC1R1, HCFC2, HCG11, HCG18, HCG25, HCK, HCLS1, HCRT, HCST, HDAC1, HDAC10, HDAC2, HDAC3, HDAC4,
HDAC5, HDAC6, HDAC7, HDAC8, HDDC2, HDDC3, HDGF, HDGFL3, HDHD2, HDHD3, HDIP1, HDLBP, HDX, HEATR1, HEATR3, HEATR5A, HEATR5B, HEATR6, HEBP2, HECTD1, HECTD2, HECTD3, HECTD4, HELB, HELLS,
HELQ, HEMGN, HEMK1, HEMK2, HENMT1, HEPH, HERC1, HERC2P9, HERC3, HERC4, HERC5, HERC6, HERPUD1, HERPUD2, HES1, HES3, HES7, HEXA, HEXA-AS1, HEXB, HEXD, HEXIM1, HEXIM2, HEY1, HEY2,
HGS, HGSNAT, HHAT, HHEX, HHIP, HIBADH, HIBCH, HIC1, HIC2, HIF1A, HIF1A-AS2, HIF1AN, HIGD1A, HIGD1B, HIGD2A, HIGD2B, HIKESHI, HILPDA, HINFP, HINT1, HINT2, HINT3, HIP1, HIPK1, HIPK2,
HIPK3, HIRA, HIRIP3, HIVEP1, HIVEP2, HJURP, HJV, HKDC1, HLA-DQA1, HLA-DRB5, HLA-E, HLA-H, HLA-L, HLCS, HLTF, HM13, HMBOX1, HMBS, HMCES, HMG20A, HMG20B, HMGA1, HMGB1, HMGB2, HMGCL,
HMGCR, HMGCS1, HMGN1, HMGN2, HMGN3, HMGN4, HMGXB3, HMGXB4, HMMR, HMOX1, HMOX2, HMSD, HMX3, HNF1B, HNMT, HNRNPA0, HNRNPA1, HNRNPA1L2, HNRNPA1P10, HNRNPA2B1, HNRNPA3, HNRNPAB, HNRNPC, HNRNPD, HNRNPDL,
HNRNPF, HNRNPH1, HNRNPH3, HNRNPK, HNRNPL, HNRNPLL, HNRNPM, HNRNPR, HNRNPU, HNRNPUL1, HNRNPUL2, HNRNPUL2-BSCL2, HOMER1, HOMEZ, HOOK2, HOOK3, HOTAIRM1, HOXA1, HOXB5, HOXB7, HOXB9, HOXC4, HOXC5, HOXC6, HP1BP3,
HPCA, HPD, HPDL, HPGD, HPN, HPS1, HPS3, HPS4, HPS5, HPS6, HPSE2, HRAS, HROB, HS1BP3, HS2ST1, HSBP1, HSBP1L1, HSCB, HSD11B1L, HSD17B1, HSD17B10, HSD17B11, HSD17B12, HSD17B14, HSD3B7,
HSDL2, HSF1, HSF2BP, HSF4, HSH2D, HSP90AA1, HSP90AB1, HSP90B1, HSPA13, HSPA14, HSPA1L, HSPA2, HSPA4, HSPA4L, HSPA5, HSPA6, HSPA8, HSPA9, HSPB1, HSPB2, HSPB2-C11orf52, HSPB6, HSPB9, HSPBAP1, HSPBP1,
HSPD1, HSPE1, HSPE1-MOB4, HSPG2, HSPH1, HTR1A, HTR5A, HTRA2, HTT, HTT-AS, HUS1, HUS1B, HUWE1, HVCN1, HYAL2, HYAL3, HYCC1, HYCC2, HYI, HYOU1, HYPK, IAH1, IARS1, IARS2, IBA57,
IBTK, ICA1L, ICAM1, ICAM2, ICAM3, ICAM4, ICAM5, ICE1, ICE2, ICMT, ICOSLG, ID1, ID2, ID3, IDE, IDH1, IDH2, IDH3A, IDH3B, IDH3G, IDI1, IDNK, IER2, IER3, IER3IP1,
IER5, IFFO1, IFFO2, IFI16, IFI27L1, IFI30, IFI35, IFI6, IFIH1, IFIT5, IFITM1, IFITM2, IFITM3, IFITM5, IFNAR1, IFNAR2, IFNGR1, IFNGR2, IFRD2, IFT122, IFT140, IFT20, IFT22, IFT25, IFT38,
IFT46, IFT56, IFT70A, IFT70B, IFT74, IFT80, IFTAP, IGBP1, IGDCC4, IGF1, IGF2BP1, IGF2BP3, IGF2R, IGFBP4, IGFBP6, IGFLR1, IGHMBP2, IGLL5, IK, IKBIP, IKBKB, IKBKE, IKZF2, IKZF3, IKZF4,
IKZF5, IL10, IL10RA, IL10RB, IL11RA, IL12A, IL12RB1, IL13, IL15, IL15RA, IL18BP, IL18RAP, IL21R, IL22RA2, IL23A, IL23R, IL27, IL27RA, IL2RB, IL2RG, IL32, IL3RA, IL4, IL40, IL4I1,
IL4R, IL6R, IL6ST, IL7, ILDR1, ILF2, ILF3, ILK, ILRUN, IMMP1L, IMMP2L, IMMT, IMP3, IMP4, IMPA1, IMPA2, IMPDH1, IMPDH2, INAFM1, INAVA, INCA1, INCENP, INF2, ING1, ING2,
ING3, ING4, ING5, INHA, INHBE, INIP, INKA1, INKA2, INO80, INO80B, INO80B-WBP1, INO80C, INO80D, INO80E, INPP4A, INPP5B, INPP5D, INPP5E, INPP5F, INPP5K, INPPL1, INSIG1, INSIG2, INSM2, INSR,
INSRR, INTS1, INTS10, INTS11, INTS12, INTS13, INTS14, INTS15, INTS2, INTS3, INTS4, INTS5, INTS6, INTS6L, INTS7, INTS8, INTS9, INVS, IP6K1, IP6K2, IPCEF1, IPMK, IPO11, IPO13, IPO4,
IPO7, IPO8, IPO9, IPPK, IQCB1, IQCC, IQCH, IQCK, IQCN, IQGAP1, IQGAP2, IQGAP3, IQSEC1, IQSEC3, IQUB, IRAG1-AS1, IRAG2, IRAK1, IRAK1BP1, IRAK2, IRAK4, IREB2, IRF1, IRF2, IRF2BP1,
IRF2BP2, IRF2BPL, IRF3, IRF4, IRF5, IRF7, IRF8, IRF9, IRGQ, IRS1, ISCA1, ISCA2, ISCU, ISG15, ISG20, ISG20L2, ISLR2, ISOC1, ISOC2, IST1, ISY1, ISY1-RAB43, ISYNA1, ITCH, ITFG1,
ITFG2, ITGA2B, ITGA4, ITGAL, ITGAV, ITGAX, ITGB1, ITGB1BP1, ITGB1BP2, ITGB2, ITGB3BP, ITGB7, ITGB8, ITM2A, ITM2C, ITPA, ITPK1, ITPK1-AS1, ITPKA, ITPKB, ITPKC, ITPR1, ITPR2, ITPR3, ITPRID2,
ITPRIP, ITPRIPL1, ITSN1, ITSN2, IVL, IVNS1ABP, IWS1, IYD, IZUMO1, IZUMO4, JADE1, JADE2, JAG1, JAGN1, JAK1, JAK2, JAK3, JAKMIP1, JAM2, JARID2, JAZF1-AS1, JDP2, JHY, JKAMP, JMJD1C,
JMJD4, JMJD6, JMJD7, JMJD7-PLA2G4B, JMJD8, JMY, JOSD1, JOSD2, JPT1, JPT2, JPX, JRK, JRKL, JTB, JUN, JUNB, JUND, KANSL1L, KANSL2, KANSL3, KARS1, KAT2A, KAT2B, KAT5, KAT6A,
KAT6B, KAT7, KAT8, KATNA1, KATNAL1, KATNB1, KATNBL1, KAZALD1, KBTBD2, KBTBD3, KBTBD4, KBTBD6, KBTBD7, KBTBD8, KCMF1, KCNA2, KCNAB2, KCNC3, KCND1, KCND2, KCNG3, KCNH2, KCNH4, KCNIP2, KCNK1,
KCNK5, KCNK7, KCNMB2, KCNMB3, KCNN1, KCNN4, KCNQ1OT1, KCNQ5, KCNRG, KCTD10, KCTD11, KCTD12, KCTD13, KCTD15, KCTD16, KCTD17, KCTD18, KCTD2, KCTD20, KCTD21, KCTD3, KCTD5, KCTD7, KCTD9, KDELR1,
KDELR2, KDM1A, KDM1B, KDM2A, KDM2B, KDM3A, KDM3B, KDM4A, KDM4B, KDM4C, KDM4D, KDM5A, KDM5B, KDM5C, KDM7A, KDM8, KDSR, KEAP1, KEL, KGD4, KHDC1, KHDC4, KHDRBS1, KHK, KHNYN,
KHSRP, KIAA0040, KIAA0232, KIAA0319L, KIAA0513, KIAA0586, KIAA0753, KIAA0825, KIAA0930, KIAA1143, KIAA1191, KIAA1328, KIAA1586, KIAA1958, KICS2, KIDINS220, KIF11, KIF13A, KIF14, KIF15, KIF18A, KIF18B, KIF1B, KIF1C, KIF20A,
KIF20B, KIF21A, KIF21B, KIF22, KIF23, KIF24, KIF26B, KIF27, KIF2A, KIF2C, KIF3A, KIF3B, KIF5B, KIF9, KIFBP, KIFC2, KIN, KIRREL2, KISS1R, KLC1, KLC2, KLC3, KLC4, KLF1, KLF10,
KLF11, KLF12, KLF13, KLF16, KLF3, KLF6, KLF7, KLF9, KLHDC1, KLHDC10, KLHDC2, KLHDC3, KLHDC4, KLHDC8B, KLHDC9, KLHL10, KLHL11, KLHL12, KLHL18, KLHL2, KLHL20, KLHL21, KLHL22, KLHL24, KLHL26,
KLHL27, KLHL28, KLHL3, KLHL32, KLHL42, KLHL5, KLHL6, KLHL7, KLHL8, KLHL9, KLKP1, KLLN, KLRD1, KMT2A, KMT2C, KMT2D, KMT2E, KMT5A, KMT5B, KMT5C, KNL1, KNOP1, KNSTRN, KNTC1, KPNA1,
KPNA2, KPNA3, KPNA4, KPNA5, KPNA6, KPNB1, KPTN, KRABD3, KRABD5, KRAS, KRCC1, KREMEN2, KRI1, KRIT1, KRR1, KRT3, KRT77, KRTAP10-6, KRTCAP2, KRTCAP3, KSR1, KTI12, KTN1, KTN1-AS1, KXD1,
KYAT1, KYAT3, L2HGDH, L3HYPDH, L3MBTL2, L3MBTL4, LACC1, LACTB2, LAGE3, LAIR1, LAMC1, LAMC3, LAMP1, LAMP3, LAMTOR1, LAMTOR2, LAMTOR3, LAMTOR4, LAMTOR5, LANCL2, LAP3, LAPTM4A, LAPTM4B, LAPTM5, LARGE1,
LARP1B, LARP4, LARP7, LARS1, LARS2, LAS1L, LASP1, LAT2, LATS1, LAX1, LBH, LBR, LBX2, LCK, LCLAT1, LCMT1, LCMT2, LCN10, LCN12, LCN2, LCOR, LCORL, LCP1, LCP2, LDAH,
LDB1, LDHA, LDHB, LDLR, LEF1, LEKR1, LEMD2, LEMD3, LENG1, LENG8, LENG9, LEO1, LEPR, LEPROT, LEPROTL1, LETM1, LETM2, LETMD1, LFNG, LGALS1, LGALS14, LGALS17A, LGALS8-AS1, LHB, LHFPL2,
LIAS, LIAT1, LIG1, LIG3, LIG4, LILRB1, LIMA1, LIMD1, LIMD2, LIME1, LIMK2, LIMS1, LIN28B, LIN37, LIN54, LIN7B, LIN7C, LIN9, LINC00029, LINC00092, LINC00115, LINC00173, LINC00200, LINC00235, LINC00240,
LINC00265, LINC00273, LINC00309, LINC00324, LINC00336, LINC00339, LINC00426, LINC00467, LINC00471, LINC00475, LINC00494, LINC00515, LINC00526, LINC00574, LINC01011, LINC01465, LINC01547, LINC01555, LINC01816, LINC02210, LINC02875, LINC02897, LINC02908, LINC02909, LINC03033,
LINC03042, LINGO1, LINGO3, LINS1, LIPC, LIPT1, LIPT2, LITAF, LIX1L, LLPH, LMAN1, LMAN2, LMAN2L, LMBR1, LMBR1L, LMBRD1, LMBRD2, LMF2, LMLN, LMNA, LMNB1, LMNB2, LMNTD2, LMO1, LMO2,
LMO4, LMTK2, LNP1, LNPEP, LNPK, LNX2, LOC100128164, LOC100128398, LOC100128573, LOC100128682, LOC100129034, LOC100129046, LOC100129083, LOC100129148, LOC100129361, LOC100129518, LOC100129917, LOC100130093, LOC100130417, LOC100130451, LOC100130691, LOC100130872, LOC100130950, LOC100130987, LOC100130992,
LOC100131564, LOC100131655, LOC100131691, LOC100132352, LOC100132356, LOC100132741, LOC100132891, LOC100133091, LOC100133315, LOC100134368, LOC100134868, LOC100268168, LOC100270746, LOC100272217, LOC100287015, LOC100287036, LOC100287042, LOC100287944, LOC100288069, LOC100288181, LOC100288842, LOC100288846, LOC100288911, LOC100289230, LOC100289361,
LOC100289495, LOC100289511, LOC100289561, LOC100294362, LOC100499194, LOC100499484, LOC100499489, LOC100505549, LOC100505622, LOC100505658, LOC100505666, LOC100505795, LOC100506023, LOC100506083, LOC100506207, LOC100506469, LOC100506548, LOC100506713, LOC100506746, LOC100506801, LOC100506804, LOC100506844, LOC100507053, LOC100507194, LOC100507217,
LOC100507250, LOC100507346, LOC100507373, LOC100507377, LOC100507501, LOC100507557, LOC100507564, LOC100507600, LOC100507634, LOC100630918, LOC100630923, LOC113230, LOC143666, LOC145783, LOC148413, LOC149950, LOC150776, LOC153684, LOC155060, LOC256880, LOC257396, LOC283710, LOC283731, LOC284023, LOC284648,
LOC284837, LOC285074, LOC285484, LOC285847, LOC286059, LOC286190, LOC286359, LOC286367, LOC339803, LOC339807, LOC339874, LOC344967, LOC374443, LOC389247, LOC391322, LOC400958, LOC439994, LOC440028, LOC440600, LOC440700, LOC441204, LOC441242, LOC554206, LOC63930, LOC641746,
LOC642361, LOC642852, LOC643201, LOC643339, LOC643770, LOC644656, LOC644961, LOC645513, LOC646626, LOC646862, LOC646903, LOC647323, LOC648691, LOC648987, LOC652276, LOC653486, LOC727710, LOC728024, LOC728175, LOC728323, LOC728613, LOC728730, LOC728743, LOC728752, LOC729506,
LOC730101, LOC730668, LOC81691, LOC93622, LOH12CR2, LONP1, LONP2, LONRF1, LOXL3, LPAR2, LPAR5, LPCAT1, LPCAT3, LPCAT4, LPIN1, LPIN2, LPIN3, LPXN, LRBA, LRCH1, LRCH3, LRCH4, LRFN4, LRG1, LRIF1,
LRIG2, LRIG3, LRP10, LRP12, LRP5, LRP6, LRP8, LRPAP1, LRPPRC, LRR1, LRRC14, LRRC20, LRRC24, LRRC25, LRRC27, LRRC28, LRRC34, LRRC37A3, LRRC3C, LRRC40, LRRC41, LRRC42, LRRC43, LRRC45, LRRC46,
LRRC47, LRRC49, LRRC56, LRRC57, LRRC58, LRRC59, LRRC61, LRRC73, LRRC8A, LRRC8B, LRRC8C, LRRC8C-DT, LRRC8D, LRRFIP2, LRRIQ3, LRRK1, LRSAM1, LRTOMT, LRWD1, LSG1, LSM1, LSM10, LSM11, LSM12, LSM14A,
LSM14B, LSM3, LSM4, LSM5, LSM7, LSP1, LSR, LSS, LTA4H, LTAP1, LTB4R, LTB4R2, LTC4S, LTN1, LTO1, LTV1, LUC7L, LUC7L2, LUC7L3, LUZP6, LXN, LY6E, LY6E-DT, LY75, LY75-CD302,
LY86, LY9, LY96, LYAR, LYL1, LYN, LYPLA2, LYPLAL1, LYRM1, LYRM2, LYRM4, LYRM7, LYSET, LYSMD1, LYSMD2, LYSMD3, LYST, LYZL6, LZIC, LZTFL1, LZTR1, LZTS2, M6PR, MACIR, MACO1,
MACROD1, MACROH2A1, MAD1L1, MAD2L1, MAD2L1BP, MADD, MAEA, MAF1, MAFF, MAFG, MAFG-AS1, MAGEA6, MAGEB2, MAGEF1, MAGOH, MAGOHB, MAIP1, MAK, MAK16, MALAT1, MALSU1, MALT1, MAMDC4, MAML1, MAML2,
MAMSTR, MAN1A1, MAN1A2, MAN1B1, MAN2A1, MAN2A2, MAN2B1, MAN2C1, MANBA, MANBAL, MANEA, MANF, MAP10, MAP1LC3B, MAP1LC3B2, MAP1S, MAP2K1, MAP2K2, MAP2K5, MAP2K7, MAP3K1, MAP3K10, MAP3K11, MAP3K12, MAP3K14,
MAP3K20, MAP3K3, MAP3K4, MAP3K5, MAP3K6, MAP3K7, MAP3K8, MAP3K9, MAP4, MAP4K1, MAP4K2, MAP4K3, MAP4K5, MAP7, MAP7D1, MAPDA, MAPK1, MAPK11, MAPK12, MAPK13, MAPK14, MAPK1IP1L, MAPK3, MAPK6, MAPK7,
MAPK8IP3, MAPK9, MAPKAP1, MAPKAPK2, MAPKAPK3, MAPKAPK5, MAPKAPK5-AS1, MAPKBP1, MAPRE1, MAPT, MARCHF3, MARCHF5, MARCHF6, MARCHF7, MARCHF8, MARCHF9, MARCKS, MARCKSL1, MARF1, MARK2, MARK3, MARK4, MARS1, MARS2, MARVELD2,
MAST2, MAST3, MASTL, MAT2A, MATCAP2, MATR3, MAU2, MAVS, MAX, MAZ, MB, MB21D2, MBD1, MBD2, MBD3, MBD4, MBD5, MBD6, MBLAC1, MBLAC2, MBNL1, MBNL3, MBOAT1, MBOAT7, MBP,
MBTD1, MBTPS1, MBTPS2, MC1R, MCAT, MCCC1, MCCC2, MCCD1, MCEE, MCFD2, MCL1, MCM10, MCM2, MCM3, MCM3AP, MCM3AP-AS1, MCM4, MCM5, MCM6, MCM7, MCM8, MCMBP, MCOLN1, MCOLN2, MCPH1,
MCRIP1, MCRIP2, MCRS1, MCTS1, MCTS2, MCUB, MCUR1, MDC1, MDFIC, MDH1, MDH1B, MDH2, MDK, MDM2, MDM4, MDN1, MDP1, ME1, ME2, MEA1, MEAF6, MEAK7, MECR, MED1, MED10,
MED11, MED13, MED13L, MED15, MED16, MED17, MED18, MED19, MED20, MED21, MED22, MED23, MED24, MED25, MED26, MED28, MED29, MED4, MED6, MED7, MED8, MED9, MEF2A, MEF2B, MEF2D,
MEGF8, MEGF9, MEIG1, MEIS2, MELK, MELTF, MELTF-AS1, MEMO1, MEN1, MEPCE, METAP1, METAP1D, METAP2, METRNL, METTL1, METTL13, METTL14, METTL15, METTL16, METTL17, METTL18, METTL21A, METTL22, METTL23, METTL25,
METTL25B, METTL26, METTL27, METTL2A, METTL2B, METTL3, METTL4, METTL5, METTL6, METTL8, METTL9, MEX3A, MEX3B, MEX3C, MFAP1, MFAP3, MFN1, MFN2, MFNG, MFSD1, MFSD11, MFSD12, MFSD2A, MFSD2B, MFSD6,
MFSD8, MGA, MGAT1, MGAT2, MGAT3, MGAT4A, MGAT4B, MGAT5, MGC16275, MGC72080, MGLL, MGME1, MGRN1, MGST2, MGST3, MIA-RAB4B, MIA2, MIAT, MIB2, MICAL1, MICAL3, MICALL2, MICOS10, MICOS10-NBL1, MICOS13,
MICU1, MICU2, MIDEAS, MIDN, MIEF1, MIEF2, MIEN1, MIER1, MIF, MIF4GD, MIGA1, MIGA2, MIIP, MIMS1, MINDY1, MINDY2, MINDY3, MINPP1, MIOS, MIPEP, MIR101-1, MIR1181, MIR1204, MIR1205, MIR1207,
MIR1226, MIR1227, MIR1229, MIR1236, MIR1238, MIR124-3, MIR1245A, MIR1245B, MIR1247, MIR1260B, MIR1265, MIR128-1, MIR1281, MIR1282, MIR1286, MIR1292, MIR1306, MIR1307, MIR130B, MIR132, MIR138-2, MIR141, MIR142, MIR146A, MIR146B,
MIR1470, MIR148B, MIR150, MIR153-1, MIR1538, MIR1539, MIR155, MIR17, MIR17HG, MIR181A2HG, MIR182, MIR18A, MIR1908, MIR191, MIR1913, MIR1915, MIR1915HG, MIR194-1, MIR196A1, MIR19A, MIR19B1, MIR200C, MIR202, MIR20A, MIR21,
MIR2110, MIR212, MIR215, MIR223, MIR22HG, MIR23A, MIR23AHG, MIR24-2, MIR25, MIR27A, MIR2861, MIR29A, MIR301B, MIR3124, MIR3142, MIR3143, MIR3150A, MIR3150B, MIR3153, MIR3155A, MIR3155B, MIR3158-1, MIR3158-2, MIR3175, MIR3177,
MIR3178, MIR3184, MIR3187, MIR3188, MIR3189, MIR3190, MIR3191, MIR3193, MIR3199-1, MIR3199-2, MIR3202-1, MIR3202-2, MIR320A, MIR320B1, MIR324, MIR326, MIR330, MIR335, MIR339, MIR33B, MIR345, MIR3610, MIR3613, MIR3614, MIR3615,
MIR3618, MIR3648-1, MIR3651, MIR3652, MIR3655, MIR3656, MIR3659, MIR365A, MIR3661, MIR3662, MIR3665, MIR3667HG, MIR3675, MIR3678, MIR3680-1, MIR3684, MIR3687-1, MIR378D2, MIR3912, MIR3913-1, MIR3913-2, MIR3917, MIR3918, MIR3925, MIR3928,
MIR3939, MIR3944, MIR3945, MIR3960, MIR423, MIR425, MIR4252, MIR4256, MIR4257, MIR4258, MIR4269, MIR4273, MIR4276, MIR4280, MIR4285, MIR4321, MIR4322, MIR4323, MIR4420, MIR4426, MIR4434, MIR4435-1, MIR4435-2, MIR4437, MIR4441,
MIR4442, MIR4449, MIR4453, MIR4453HG, MIR4462, MIR4469, MIR4470, MIR4472-2, MIR4479, MIR4482, MIR4491, MIR4492, MIR4493, MIR4505, MIR4513, MIR4515, MIR4519, MIR4521, MIR4522, MIR4523, MIR4526, MIR4530, MIR4638, MIR4645, MIR4646,
MIR4647, MIR4651, MIR4658, MIR4659A, MIR4659B, MIR4665, MIR4674, MIR4678, MIR4687, MIR4690, MIR4706, MIR4707, MIR4708, MIR4710, MIR4721, MIR4724, MIR4726, MIR4727, MIR4729, MIR4734, MIR4736, MIR4738, MIR4741, MIR4746, MIR4749,
MIR4750, MIR4751, MIR4754, MIR4757, MIR4766, MIR4767, MIR4781, MIR4784, MIR4792, MIR4795, MIR484, MIR548C, MIR548H2, MIR548Z, MIR564, MIR567, MIR570, MIR574, MIR589, MIR591, MIR602, MIR611, MIR612, MIR615, MIR623,
MIR626, MIR632, MIR636, MIR638, MIR639, MIR641, MIR642B, MIR648, MIR650, MIR658, MIR659, MIR663A, MIR663B, MIR671, MIR7-3, MIR7-3HG, MIR718, MIR759, MIR760, MIR762, MIR766, MIR9-1, MIR92A1, MIR92B, MIR933,
MIRLET7BHG, MIRLET7I, MIS12, MIS18A, MIS18BP1, MISO1, MITD1, MIX23, MKI67, MKKS, MKLN1, MKNK1, MKNK2, MKRN1, MKRN2, MKRN3, MKS1, MLEC, MLF2, MLH1, MLH3, MLKL, MLLT1, MLLT10, MLLT10P1

Gene list: STAT5A
signal transducer and activator of transcription 5A. The protein encoded by this gene is a member of the STAT family of transcription factors. In response to cytokines and growth factors, STAT family members are phosphorylated by the receptor associated kinases, and then form homo- or heterodimers that translocate to the cell nucleus where they act as transcription activators. This protein is activated by, and mediates the responses of many cell ligands, such as IL2, IL3, IL7 GM-CSF, erythropoietin, thrombopoietin, and different growth hormones. Activation of this protein in myeloma and lymphoma associated with a TEL/JAK2 gene fusion is independent of cell stimulus and has been shown to be essential for tumorigenesis. The mouse counterpart of this gene is found to induce the expression of BCL2L1/BCL-X(L), which suggests the antiapoptotic function of this gene in cells. Alternatively spliced transcript variants have been found for this gene. [provided by RefSeq, Dec 2013] (NCBI Entrez Gene Database, 6776)
Link: http://www.ncbi.nlm.nih.gov/gene/6776
